ZBTB4 (zinc finger and BTB domain containing 4)
Homo sapiens, ChEA3, ARCHS4 co-expression library

Content: the 300 genes whose expression follows the factor's most closely across public RNA-seq samples

Co-expressed genes (300):
MINK1 TOM1L2 PIP5K1C TLE5 CLSTN1 DNAJB2 ATN1 CIC MAPK8IP3 SKI CBX7 DAB2IP BCL2L2 NFIX ADD1 CAMTA2 PPP1R9B PKD1 CTIF CDC42BPB MTSS2 ZBTB47 TAOK2 NFE2L1 MPRIP
ABR LTBP3 NFIC ZC3H7B TNS2 THRA WDTC1 DLG4 CALM3 TIMP2 SPTAN1 SYNPO MAP7D1 TPPP CNTNAP1 APP SBF1 PLEKHM2 LYNX1 PPP1R12C ARF3 ATXN7L3 MAP4 ZER1 PRKACA
GNB1 BCL9L PRR12 BTBD2 TRIM8 KIF1C IQSEC1 CLSTN3 ARHGEF17 NCS1 ABCA2 TEF HNRNPUL2-BSCL2 IQSEC2 RAB5B SLC25A23 LENG8 GAS7 CEP170B LRP1 MTURN DNM1 SNPH PPP3R1 KCNJ9
FAIM2 ARHGEF25 SYN1 MAP1A PHYHIP GABBR1 NCOR2 DNAJC5 PACS1 PACSIN1 FAM168A RAB11FIP5 MEGF8 GIT1 ZMIZ2 SH3PXD2A ASPNAT MAPRE3 LAMB2 MLLT6 CHD3 IDS KIAA0513 SCAF1 BRSK1
ITPK1 MAPK8IP1 TBC1D9B SGSM2 CPLX2 GDI1 CNOT12 TNK2 FBRS DGKZ LGI3 ARHGAP35 NACC2 MYO1C EVI5L NUCB1 ACAP3 ATP1A3 EPB41L1 TNS1 CPLX1 KLC2 SNCB PTPN23 PI4KA
KIFC2 SORBS3 GRIN1 KNDC1 ZNF358 NDST1 SLC6A17 TFE3 EHD2 NCDN RXRA DYNLL2 VAMP2 LMTK3 PPP2R2C PNPLA6 SLC17A7 DKK3 IQSEC3 CLIP3 SYNGAP1 SLC12A5 PNMA8B DCTN1 ZCCHC24
MEF2D CENPB NRXN2 YWHAG ATP2B4 CAMKK2 CAPNS1 STX1B CA11 GNAO1 KIF5A TMEM184B GRINA PACS2 NDRG2 MLLT1 CADM3 PRKAR1B SH3GLB2 MYH9 HNRNPUL2 LRP10 CAMK2A LMTK1 NDRG4
HIPK2 ZNF865 MXD4 NPTN JADE2 PALM ZSWIM8 PITPNM1 ATP9A RERE SUN2 KIF1A FAM219A CLIP2 CD81 STXBP1 ADGRL1 PINK1 SNRNP70 TMEM151B ADGRA2 CALCOCO1 ARHGEF11 MAP3K10 PPP2R5B
TLN1 PLXNB2 PITPNM3 SPTBN1 HCN2 INF2 RHOBTB2 GABRD SCAMP5 CEND1 SIRPA CD99L2 KLF13 PSD WBP2 PRRC2B ZDHHC8 PKD1P1 TSPAN9 MXRA7 EPAS1 SHANK1 TNRC18 ULK1 RAB6B
PDGFRB CRTC1 ADGRB2 PPFIA4 RAI1 RUSC2 SYNGR1 SPOCK2 HPCAL4 NEURL4 PHLDB1 TMEM259 RPS6KA2 LZTS2 FAM168B DAAM2 TNPO2 SEPTIN5 CAMK2B SLC12A4 ANXA6 SEPTIN8 DVL1 TPCN1 LAMP1
GPC1 CAVIN1 FBXL16 SORT1 AGAP2 MICAL2 DGCR2 NYAP1 RAPGEF3 KCTD2 NGEF NBL1 DIRAS1 ZFAND3 KCNC3 ANKRD52 RAB11FIP3 TESK1 SNX33 SH3BP5L WNK1 STMN3 AP2A1 SYP PNPLA2
TMEM63B UPF1 FAM131B SCN4B SLC8A2 RETREG2 GABARAPL1 TPRG1L ARHGAP23 DDN NLGN2 MT-ND3 KCNJ4 SYT7 TGFBR2 TP53INP2 FBXO41 PSMA2 NPTXR NRGN JPH3 GSK3A INPPL1 SRRM2 MADD
